# phosphatidylserine binding

Organism: Homo sapiens
Source: Gene Ontology annotations
Aspect: molecular function
Evidence codes: IBA biological aspect of ancestor; IDA direct assay; IEA electronic annotation; IMP mutant phenotype; IPI physical interaction; ISS sequence or structural similarity

Binding to phosphatidylserine, a class of glycophospholipids in which a phosphatidyl group is esterified to the hydroxyl group of L-serine.

Genes annotated directly (31):
- C1QA (complement C1q A chain): enables, IDA PMID:18250442
- CD300A (CD300a molecule): enables, IDA PMID:22302738
- ANXA5 (annexin A5): enables, IBA; IEA
- MME (membrane metalloendopeptidase): enables, IDA PMID:22183801
- OSBPL5 (oxysterol binding protein like 5): enables, IDA PMID:23934110; IDA PMID:26206935; IEA
- JPH2 (junctophilin 2): enables, IDA PMID:24001019
- SCARB2 (scavenger receptor class B member 2): enables, IEA; ISS PMID:29199275
- ANXA13 (annexin A13): enables, IDA PMID:15813707; IDA PMID:27676605; IBA
- AXL (AXL receptor tyrosine kinase): enables, IDA PMID:21501828
- MFGE8 (milk fat globule EGF and factor V/VIII domain containing): enables, IPI with phosphatidyl-L-serine (occurs in vesicle membrane) PMID:21196491; IBA
- MARK1 (microtubule affinity regulating kinase 1): enables, IDA PMID:21145462
- SYTL2 (synaptotagmin like 2): enables, IMP PMID:17182843
- ADGRG1 (adhesion G protein-coupled receptor G1): enables, ISS (part of synapse pruning; occurs in plasma membrane)
- HAVCR1 (hepatitis A virus cellular receptor 1): enables, IDA PMID:18082433; IDA PMID:18414680; IBA
- OSBPL10 (oxysterol binding protein like 10): enables, IDA PMID:23934110
- ANXA9 (annexin A9): enables, IDA PMID:12832069; IBA
- HMGB1 (high mobility group box 1): enables, IDA PMID:18768881
- APPL1 (adaptor protein, phosphotyrosine interacting with PH domain and leucine zipper 1): enables, IDA PMID:18034774; IEA
- THBS1 (thrombospondin 1): enables, IDA PMID:18940719
- APPL2 (adaptor protein, phosphotyrosine interacting with PH domain and leucine zipper 2): enables, IDA PMID:18034774; IEA
- CPNE1 (copine 1): enables, IDA PMID:9430674
- PLEKHN1 (pleckstrin homology domain containing N1): enables, IDA PMID:18191643; IBA
- GAS6 (growth arrest specific 6): enables, IDA PMID:21501828
- GAP43 (growth associated protein 43): enables, IBA; IEA
- C1QB (complement C1q B chain): enables, IDA PMID:18250442
- GSDMD (gasdermin D): enables, ISS; IBA; IEA
- TREM2 (triggering receptor expressed on myeloid cells 2): enables, IDA (part of apoptotic cell clearance) PMID:31101881; IDA (occurs in macrophage) PMID:31902528
- C1QC (complement C1q C chain): enables, IDA PMID:18250442
- OSBPL8 (oxysterol binding protein like 8): enables, IDA PMID:26206935; IEA
- TIMD4 (T cell immunoglobulin and mucin domain containing 4): enables, IDA PMID:18082433; IDA PMID:32703939; IBA
- CAVIN2 (caveolae associated protein 2): enables, IDA PMID:10191091; IDA PMID:2390065

Genes annotated directly: enables, IBA (14):
ANXA6, ANXA2P2, ANXA2, ANXA3, ANXA11, ANXA7, GSDMB, ANXA8, ANXA10, GSDMA, ANXA4, GSDMC, ANXA8L1, ANXA1

Genes annotated directly: enables, IEA (5):
SYT9, SYT5, SYT1, SYT10, TLN1

Genes annotated directly: enables, ISS; IEA (4):
- SMPD3 (sphingomyelin phosphodiesterase 3)
- TRIM72 (tripartite motif containing 72)
- ADGRB1 (adhesion G protein-coupled receptor B1)
- FCHO2 (FCH and mu domain containing endocytic adaptor 2)

Genes annotated directly: enables, ISS (7):
- CPNE6 (copine 6)
- SCIN (scinderin)
- SCARB1 (scavenger receptor class B member 1)
- RS1 (retinoschisin 1)
- RPE65 (retinoid isomerohydrolase RPE65)
- CD300LF (CD300 molecule like family member f)
- GRAMD1B (GRAM domain containing 1B)

Shown not to apply (1):
- SESTD1 (SEC14 and spectrin domain containing 1): enables, IDA PMID:20164195

Identifier: GO:0001786
Parent terms: is a phospholipid binding; is a anion binding; is a modified amino acid binding
